# resistance to chemicals: increased (Calcofluor White)

Organism: Saccharomyces cerevisiae S288C
Source: Saccharomyces Genome Database phenotype annotations

Genes whose perturbation gives this phenotype (165):
- ABF2: null, homozygous diploid, competitive growth PMID:16738548
- AEP1: null, homozygous diploid, competitive growth PMID:16738548
- AEP2 (Aep2p): null, homozygous diploid, competitive growth PMID:16738548
- AEP3: null, homozygous diploid, competitive growth PMID:16738548
- AFG3: null, homozygous diploid, competitive growth PMID:16738548
- AGA2: null, homozygous diploid, competitive growth PMID:16738548
- AIM10 (putative proline--tRNA ligase AIM10): null, homozygous diploid, competitive growth PMID:16738548
- AIM22: null, classical genetics PMID:18628907
- ALG12: unspecified, large-scale survey PMID:9335584; null, classical genetics PMID:24391512
- ALG9: unspecified, large-scale survey PMID:9335584
- ARG7 (glutamate N-acetyltransferase): unspecified, large-scale survey PMID:9335584
- ATG32: unspecified, large-scale survey PMID:9335584
- BCK2: overexpression, classical genetics PMID:12185498
- BNI4: null, systematic mutation set PMID:15715908; null, classical genetics PMID:18628907
- BST1: null, classical genetics PMID:24391512
- BTN2: null, classical genetics PMID:21078184
- BUD4 (Bud4p): unspecified, large-scale survey PMID:9335584
- CCM1: null, homozygous diploid, competitive growth PMID:16738548
- CDC26: null, systematic mutation set PMID:15715908
- CDC45: null, heterozygous diploid, increase in resistance to cell wall stress induced by calcofluor white PMID:37907194
- CEM1 (fatty acid synthase CEM1): null, homozygous diploid, competitive growth PMID:16738548
- CHS3: reduction of function, classical genetics PMID:1532231; unspecified, classical genetics PMID:2050737; null, classical genetics PMID:15104597; 3 more
- CHS5: null, systematic mutation set PMID:15715908; null, classical genetics PMID:16498409; null, homozygous diploid, competitive growth PMID:16738548
- CHS6: reduction of function, classical genetics PMID:1532231; null, systematic mutation set PMID:15715908; null, classical genetics PMID:16498409; 1 more
- CHS7: null, classical genetics PMID:10366589; null, systematic mutation set PMID:15715908; null, homozygous diploid, competitive growth PMID:16738548
- CMR2: null, homozygous diploid, competitive growth PMID:16738548
- COQ5: null, homozygous diploid, competitive growth PMID:16738548
- COX16: null, homozygous diploid, competitive growth PMID:16738548
- COX18: null, homozygous diploid, competitive growth PMID:16738548
- COX6: null, homozygous diploid, competitive growth PMID:16738548
- CYS3: null, homozygous diploid, competitive growth PMID:16738548
- CYS4: null, homozygous diploid, competitive growth PMID:16738548
- DAT1: null, homozygous diploid, competitive growth PMID:16738548
- DCK1: null, classical genetics PMID:25598154
- DFG16: unspecified, large-scale survey PMID:9335584
- DIT2: unspecified, large-scale survey PMID:9335584
- DSS1: null, homozygous diploid, competitive growth PMID:16738548
- ECM30 (Ecm30p): null, homozygous diploid, competitive growth PMID:16738548
- ECM38: unspecified, large-scale survey PMID:9335584
- ECM9: null, classical genetics PMID:39415825
- FUM1 (fumarase FUM1): null, homozygous diploid, competitive growth PMID:16738548
- GCY1: null, homozygous diploid, competitive growth PMID:16738548
- GEP4: null, homozygous diploid, competitive growth PMID:16738548
- GFA1: reduction of function, classical genetics PMID:32579556
- GTF1: null, homozygous diploid, competitive growth PMID:16738548
- HMI1: null, homozygous diploid, competitive growth PMID:16738548
- HOG1: null, classical genetics PMID:21078184
- HPC2: null, homozygous diploid, competitive growth PMID:16738548
- HSP150: overexpression, classical genetics PMID:26270963
- HTD2: null, homozygous diploid, competitive growth PMID:16738548
- IMG2 (mitochondrial 54S ribosomal protein mL49 IMG2): null, homozygous diploid, competitive growth PMID:16738548
- IPT1: null, classical genetics PMID:21078184
- IRC19: null, homozygous diploid, competitive growth PMID:16738548
- ISR1: null, homozygous diploid, competitive growth PMID:16738548; overexpression, classical genetics, low level overexpression (OE) results in CFW resistance, while high level OE is lethal; sensitivity  PMID:32579556; unspecified, classical genetics PMID:32579556
- KAP123: null, homozygous diploid, competitive growth PMID:16738548
- LAG2: unspecified, large-scale survey PMID:9335584
- LAP3: null, homozygous diploid, systematic mutation set PMID:17506111
- LAS21: conditional, classical genetics, permissive temperature (25°C) PMID:10734606; null, classical genetics PMID:10734606
- LMO1: null, classical genetics PMID:25598154
- LYS9: null, homozygous diploid, competitive growth PMID:16738548
- MBP1: null, homozygous diploid, competitive growth PMID:16738548
- MCM2: null, heterozygous diploid, increase in resistance to cell wall stress induced by calcofluor white PMID:37907194
- MCM3: null, heterozygous diploid, slight increase in resistance to cell wall stress induced by calcofluor white PMID:37907194
- MCM4: null, heterozygous diploid, increase in resistance to cell wall stress induced by calcofluor white PMID:37907194
- MCM5: null, heterozygous diploid, slight increase in resistance to cell wall stress induced by calcofluor white PMID:37907194
- MCM6: null, heterozygous diploid, increase in resistance to cell wall stress induced by calcofluor white PMID:37907194
- MCM7: null, heterozygous diploid, slight increase in resistance to cell wall stress induced by calcofluor white PMID:37907194
- MDM35: null, homozygous diploid, competitive growth PMID:16738548
- MEF1: null, homozygous diploid, competitive growth PMID:16738548
- MEF2: null, homozygous diploid, competitive growth PMID:16738548
- MGM101: null, homozygous diploid, competitive growth PMID:16738548
- MID2: null, classical genetics, null mutant grows with no inhibition on CW while wt cells are killed PMID:10348843; null, classical genetics PMID:21078184
- MLP2: null, homozygous diploid, competitive growth PMID:16738548
- MOT3: gain of function, classical genetics PMID:19345193
- MRH4: null, homozygous diploid, competitive growth PMID:16738548
- MRP1 (mitochondrial 37S ribosomal protein mS43 MRP1): null, homozygous diploid, competitive growth PMID:16738548
- MRP2: null, homozygous diploid, competitive growth PMID:16738548
- MRP51: null, homozygous diploid, competitive growth PMID:16738548
- MRPL16: null, homozygous diploid, competitive growth PMID:16738548
- MRPL17: null, homozygous diploid, competitive growth PMID:16738548
- MRPL22: null, homozygous diploid, competitive growth PMID:16738548
- MRPL31: null, homozygous diploid, competitive growth PMID:16738548
- MRPL32: null, homozygous diploid, competitive growth PMID:16738548
- MRPL33: null, homozygous diploid, competitive growth PMID:16738548
- MRPL7: null, homozygous diploid, competitive growth PMID:16738548
- MRPS12: null, homozygous diploid, competitive growth PMID:16738548
- MRX14: null, homozygous diploid, competitive growth PMID:16738548
- MSN2: null, classical genetics PMID:21078184
- MSW1: null, homozygous diploid, competitive growth PMID:16738548
- MTG1: null, homozygous diploid, competitive growth PMID:16738548
- MTM1: null, homozygous diploid, competitive growth PMID:16738548
- MUB1: null, classical genetics, increased resistance to calcoflour white relative to wt PMID:40165610
- NGK1: null, classical genetics, slight increase in resistance to CFW PMID:38622055
- PAN3: unspecified, large-scale survey PMID:9335584
- PBS2: null, classical genetics PMID:10762242; null, classical genetics PMID:21078184; null, classical genetics, YEPD PMID:30096860
- PET123: null, homozygous diploid, competitive growth PMID:16738548
- PET130: null, homozygous diploid, competitive growth PMID:16738548
- PET309: null, homozygous diploid, competitive growth PMID:16738548
- PEX10: null, homozygous diploid, competitive growth PMID:16738548
- PEX6: unspecified, large-scale survey PMID:9335584
- PFA4: null, classical genetics PMID:16818716
- PHM6: null, homozygous diploid, competitive growth PMID:16738548
- PHO90: null, homozygous diploid, competitive growth PMID:16738548
- PIN2: null, homozygous diploid, competitive growth PMID:16738548
- POR1: null, classical genetics, increased resistance relative to wt PMID:30184078
- PPH22: unspecified, large-scale survey PMID:9335584
- PRS1: null, classical genetics PMID:15470112
- PRS3: null, classical genetics PMID:15470112
- PSF1: null, heterozygous diploid, slight increase in resistance to cell wall stress induced by calcofluor white PMID:37907194
- PSF2: null, heterozygous diploid, slight increase in resistance to cell wall stress induced by calcofluor white PMID:37907194
- PSF3: null, heterozygous diploid, slight increase in resistance to cell wall stress induced by calcofluor white PMID:37907194
- PTH1: null, homozygous diploid, competitive growth PMID:16738548
- RAD23: unspecified, large-scale survey PMID:9335584
- REX3: null, homozygous diploid, competitive growth PMID:16738548
- RIM101: null, classical genetics PMID:16524906; null, homozygous diploid, competitive growth PMID:16738548
- RIM20: null, classical genetics PMID:18628907
- RIM21: null, classical genetics PMID:16524906; null, classical genetics PMID:18628907
- RIM9 (Rim9p): null, classical genetics, slight increase in sensitivity PMID:33002606
- RLM1 (Rlm1p): null, homozygous diploid, competitive growth PMID:16738548; null, classical genetics PMID:21078184
- RML2: null, homozygous diploid, competitive growth PMID:16738548
- RPA34: reduction of function, systematic mutation set PMID:34663920
- RPI1: overexpression, classical genetics PMID:19678848
- RPL20B: null, systematic mutation set PMID:15715908
- RPL34B: null, homozygous diploid, competitive growth PMID:16738548
- RPS8A: null, systematic mutation set PMID:15715908
- RQC1: null, homozygous diploid, competitive growth PMID:16738548
- RRG7: null, homozygous diploid, competitive growth PMID:16738548
- RSM19: null, homozygous diploid, competitive growth PMID:16738548
- RTC6: null, homozygous diploid, competitive growth PMID:16738548
- SCD6 (Scd6p): null, homozygous diploid, competitive growth PMID:16738548
- SCH9: reduction of function, systematic mutation set PMID:34663920
- SCW11: null, classical genetics PMID:9748433
- SER1: null, homozygous diploid, competitive growth PMID:16738548
- SHO1: null, classical genetics PMID:10762242
- SKN1: null, homozygous diploid, competitive growth PMID:16738548
- SKT5: null, systematic mutation set PMID:15715908; null, homozygous diploid, competitive growth PMID:16738548
- SKY1: null, homozygous diploid, competitive growth PMID:16738548
- SLD5: null, heterozygous diploid, increase in resistance to cell wall stress induced by calcofluor white PMID:37907194
- SLM5: null, homozygous diploid, competitive growth PMID:16738548
- SOK1: null, homozygous diploid, competitive growth PMID:16738548
- SPE3: unspecified, large-scale survey PMID:9335584
- SPO16: null, homozygous diploid, competitive growth PMID:16738548
- SSK1: null, classical genetics PMID:21078184
- SSK2 (mitogen-activated protein kinase kinase kinase SSK2): unspecified, large-scale survey PMID:9335584
- SST2: null, homozygous diploid, competitive growth PMID:16738548
- STE11 (mitogen-activated protein kinase kinase kinase STE11): null, classical genetics PMID:21078184
- STE24: null, classical genetics, YPG PMID:20505074
- SUR1: null, homozygous diploid, competitive growth PMID:16738548
- SWI6: null, homozygous diploid, competitive growth PMID:16738548
- TED1: null, homozygous diploid, competitive growth PMID:16738548
- TOS1: null, homozygous diploid, competitive growth PMID:16738548
- TOS7: overexpression, classical genetics PMID:33002606
- TRS65 (Trs65p): null, homozygous diploid, competitive growth PMID:16738548
- UFD4: null, systematic mutation set PMID:15715908
- UTH1: null, classical genetics PMID:20070376
- VAC8: null, homozygous diploid, competitive growth PMID:16738548
- VPS36: null, homozygous diploid, competitive growth PMID:16738548
- YDL118W: null, homozygous diploid, competitive growth PMID:16738548
- YFL013W-A: null, homozygous diploid, competitive growth PMID:16738548
- YGR122W: null, homozygous diploid, competitive growth PMID:16738548
- YGR219W: null, homozygous diploid, competitive growth PMID:16738548
- YIL092W: null, homozygous diploid, competitive growth PMID:16738548
- YMR262W: null, homozygous diploid, competitive growth PMID:16738548
- YNL058C: null, classical genetics PMID:18628907
- YNL140C: null, homozygous diploid, competitive growth PMID:16738548

Parent terms: is a resistance to chemicals: increased
